Gene set: MP:0002966 decreased circulating alkaline phosphatase level
Species: Mus musculus
Database: Enrichr library MGI Mammalian Phenotype 2017
Set type: genes associated with a phenotype

Genes (49):
- Ncoa3 (nuclear receptor coactivator 3)
- Sec24a (SEC24 homolog A, COPII coat complex component)
- Lypd3 (Ly6/Plaur domain containing 3)
- Phex (phosphate regulating endopeptidase homolog, X-linked)
- Abcb6 (ATP-binding cassette, sub-family B member 6)
- Rnf10 (ring finger protein 10)
- Iah1 (isoamyl acetate-hydrolyzing esterase 1 homolog)
- Amfr (autocrine motility factor receptor)
- Ngfr (nerve growth factor receptor (TNFR superfamily, member 16))
- Usp1 (ubiquitin specific peptidase 1)
- Ciao2a (cytosolic iron-sulfur assembly component 2A)
- Xylb (xylulokinase homolog (H. influenzae))
- Slc38a10 (solute carrier family 38, member 10)
- Scn4a (sodium channel, voltage-gated, type IV, alpha)
- Eya4 (EYA transcriptional coactivator and phosphatase 4)
- Wwox (WW domain-containing oxidoreductase)
- Tbc1d10a (TBC1 domain family, member 10a)
- Atp5if1 (ATP synthase inhibitory factor subunit 1)
- Rbfox3 (RNA binding protein, fox-1 homolog (C. elegans) 3)
- Rrm2b (ribonucleotide reductase M2 B (TP53 inducible))
- Lmnb1 (lamin B1)
- Olah (oleoyl-ACP hydrolase)
- Lhx1 (LIM homeobox protein 1)
- CYP3A5
- Gatm (glycine amidinotransferase (L-arginine:glycine amidinotransferase))
- Setd1a (SET domain containing 1A)
- Oat (ornithine aminotransferase)
- Col1a1 (collagen, type I, alpha 1)
- RHCE
- Mmachc (methylmalonic aciduria cblC type, with homocystinuria)
- Nrxn1 (neurexin I)
- Ldha (lactate dehydrogenase A)
- Txnip (thioredoxin interacting protein)
- Lrrk1 (leucine-rich repeat kinase 1)
- Abcc2 (ATP-binding cassette, sub-family C member 2)
- Slc7a13 (solute carrier family 7, (cationic amino acid transporter, y+ system) member 13)
- Twf1 (twinfilin actin binding protein 1)
- Cnmd (chondromodulin)
- Cfap36 (cilia and flagella associated protein 36)
- Kctd15 (potassium channel tetramerisation domain containing 15)
- Grhl3 (grainyhead like transcription factor 3)
- Itch (itchy, E3 ubiquitin protein ligase)
- Lrig1 (leucine-rich repeats and immunoglobulin-like domains 1)
- Alpl (alkaline phosphatase, liver/bone/kidney)
- Supt7l (SPT7-like, STAGA complex gamma subunit)
- Exoc8 (exocyst complex component 8)
- Galnt3 (polypeptide N-acetylgalactosaminyltransferase 3)
- Aldh2 (aldehyde dehydrogenase 2, mitochondrial)
- Sst (somatostatin)
